Gene list: PMC5668291-41598 2017 14568 MOESM3 ESM.xls-Hco Vs Lco Down-Regulated Genes-Gene
Species: Homo sapiens
Database: Enrichr library Rummagene signatures
Study: PMC5668291
Set type: gene sets mined from supplementary tables of open-access papers
Resource: https://rummagene.com/

Labelled down (22):
CD209, MST1L, TTC36, CAPN13, F13A1, FAM43B, MAMDC2, CDO1, CA3, ADAM23, SLC10A2, MMP3, CHRM1, TRIM29, CHAC1, GLB1L2, NEFL, HOXD13, FNDC1, MST1, PIN1, SLC2A13
